Organism: Homo sapiens
Source: Enrichr library Virus-Host PPI P-HIPSTer 2020
Set type: human proteins that interact, or are predicted to interact, with a virus or viral protein
Resource: http://phipster.org/

Genes (15):
CSNK2A1, STAT3, BAG3, YWHAG, ESR1, BRCA1, YWHAB, TRIB3, GRB2, CTNNB1, YWHAH, YWHAQ, YWHAE, SFN, YWHAZ

Gene list: Human adenovirus 52 pol (gene: pol)
